Organism: Homo sapiens
Source: Human Phenotype Ontology gene annotations

Genes with this phenotype in their diseases (12):
- AK2 (adenylate kinase 2): reticular dysgenesis (OMIM:267500, 1/1)
- ANKRD55 (ankyrin repeat domain 55): Rheumatoid factor-negative polyarticular juvenile idiopathic arthritis (ORPHA:85408, occasional)
- CALR (calreticulin): Primary myelofibrosis (ORPHA:824, occasional)
- CD247 (CD247 molecule): Rheumatoid factor-negative polyarticular juvenile idiopathic arthritis (ORPHA:85408, occasional)
- IL2RA (interleukin 2 receptor subunit alpha): Rheumatoid factor-negative polyarticular juvenile idiopathic arthritis (ORPHA:85408, occasional)
- IL2RB (interleukin 2 receptor subunit beta): Rheumatoid factor-negative polyarticular juvenile idiopathic arthritis (ORPHA:85408, occasional)
- JAK2 (Janus kinase 2): Primary myelofibrosis (ORPHA:824, occasional)
- MPL (MPL proto-oncogene, thrombopoietin receptor): Primary myelofibrosis (ORPHA:824, occasional)
- PTPN2 (protein tyrosine phosphatase non-receptor type 2): Rheumatoid factor-negative polyarticular juvenile idiopathic arthritis (ORPHA:85408, occasional)
- PTPN22 (protein tyrosine phosphatase non-receptor type 22): Rheumatoid factor-negative polyarticular juvenile idiopathic arthritis (ORPHA:85408, occasional)
- STAT4 (signal transducer and activator of transcription 4): Rheumatoid factor-negative polyarticular juvenile idiopathic arthritis (ORPHA:85408, occasional)
- TET2 (tet methylcytosine dioxygenase 2): Primary myelofibrosis (ORPHA:824, occasional)

Phenotype: Low-grade fever
Mild fever that does not exceed 38.5 degrees centigrade.
Identifier: HP:0011134
Synonyms: Mild fever
Parent terms: is a Fever
